# THAP5 (THAP domain containing 5)

Organism: Homo sapiens
Source: ChEA3 tissue library, innate immunity
Content: genes co-expressed with the factor in samples of this tissue

Co-expressed genes (300):
MIER1, KCNA7, TTPAL, ZNF426, NOL9, ZNF99, DMAC2L, MRPL42, RP11-44D5.1, TMEM68, TYW5, ZNF793, ABRAXAS1, CRYZL1, RPS6KA5, GDPGP1, TMTC3, EYS, GTF2IRD2, BBIP1, SLC30A7, KIR3DX1, EML6, CFAP97D1, ZNF562,
KLRD1, SPINK9, ZNF493, ZNF583, ZNF765, ZNF829, ZNF891, ZNF121, PLPP2, ZYG11A, ETFBKMT, ZC3H8, LCLAT1, PCDHB1, CATSPERG, ZBTB8B, EFCAB11, ALG14, YIPF4, CFAP221, ATP1A4, SACK1F, CHST6, C8orf34, SENP5,
ZNF383, ZNF665, ELAPOR1, ATP10B, MGAT4C, MORN3, OPRD1, MMS22L, XPNPEP3, CDKL5, KLB, MANSC1, SPIRE2, PGCKA1, ASB3, DNAJC22, GPALPP1, GRM6, SPP2, ORC4, PCDHB11, CA14, RNFT2, RP11-307A17.2, SEC14L6,
INMT, MCF2L2, WFDC1, LYRM7, TYRO3, GYG2P1, TMEM116, PLA2R1, ZBTB8A, USP8, ZNF726, RAD54L2, GABPB2, USHBP1, PGM5P2, FAM221A, ZBTB25, APOOL, TRAPPC2, CA5A, CCNB3P1, CNKSR3, ODF2L, NME7, ZNF273,
GCNT3, ICA1L, ZNF490, KCNJ6, PATJ, TRIM72, TRIM73, METTL8, HINFP, CFAP92, WDR31, SLC35A3, FAM228B, ZNF26, C15orf40, GALR1, PDE6A, SLC27A5, RP11-111M22.2, CFAP54, RBM22P2, LRRC74B, ZNF397, IZUMO2, ZBTB3,
YAF2, RASEF, CTD-2521M24.4, BRWD1, ZNF850, MOGAT3, ZNF626, MYLK3, LIPH, RP11-451G4.2, FAM227A, ABCC9, RP5-994D16.11, ZNF280B, CCDC32, SCRG1, PCDHA5, PPP3CA, PAEP, IGSF9, CACNA1A, TSPAN10, RPAP2, ZNF549, SLC9A4,
AMER3, ZNF527, FBXL18, ZNF556, FGF13, DNAH14, C9orf78, HERC2P8, RUFY2, TOGARAM2, NMD3, ADAMTSL3, ZNF554, ZNF766, C2orf81, KCNV1, SAG, PGBD4, DIPK2B, METTL2A, ADGRF1, TTC39C, ARID2, AFG2A, GJD2,
HSD17B2, ACSBG1, TMEM212, PAFAH1B2, TSHZ2, RBM20, SLC35G5, XRCC2, HTN1, AC073065.3, POTEC, SLC35D4, CYP2C9, TBC1D8B, PKD1L2, CYB5R5, TRMT10B, KCNE4, TRMT9B, CYP3A5, ABO, SLX4IP, PUS7L, RIMS2, ADGRD2,
TRIM59, NPFFR1, MAB21L3, DNAL1, SCNN1A, KPNA5, ZNF660, MPLKIP, CTRC, SLC35E3, CHAF1B, HNRNPA1P54, GEMIN6, RP11-154D6.2, CEP41, AC008132.13, HERC2P5, NOPCHAP1, NOX4, FAM107A, GNAI3, PCDHGA8, GSDMB, AC009060.1, OFCC1,
HYKK, RP11-628J14.1, CCDC122, TMEM17, COMP, MRPS17P1, ZNF599, GPLD1, COL28A1, AP4S1, ZNF70, FRK, POU2AF1, RIC8B, KLK11, TCF23, RP11-386I23.1, NEK5, EFCAB6, ARID5B, FKBP9P1, FUT2, DRC8, ZNF8, SLC1A6,
EYA3, HERC4, CTD-2554C21.2, SH2D3A, RASSF6, SMAD2, CA5B, RP11-38O23.4, SRGAP1, GSTO2, LRRC57, LYPD5, ZNF225, NOS1, ZIK1P1, CCDC169, TRIML2, WDPCP, METTL6, SLC13A5, MARVELD2, AL023875.1, CRPPA, CHST12, ZNF114,
SULT1B1, REXO1L1P, GLIPR1L2, CNOT7, FLVCR1, TMEM41B, EXPH5, GUSBP3, CD160, GMEB1, CRIPTO, NKAP, LGI1, UQCRHL, MIPOL1, ZNF268, TMEM45A, ZSCAN30, TFAP4, ZNF483, CYP27C1, POLN, KIN, SLC3A1, DEPDC4
